Fnbp1l
Mus musculus, miEAA, NPInter mature

microRNAs (2):
mmu-miR-421-3p, mmu-miR-542-3p
